Intellectual disability-lymphoid hypertrophy-macrocephaly syndrome
Homo sapiens, Orphanet rare diseases and associated genes

Identifier: ORPHA:694956
Parent terms: is a Syndrome or malformation associated with head and neck malformations; is a Multiple congenital anomalies/dysmorphic syndrome-intellectual disability; is a Genetic multiple congenital anomalies/dysmorphic syndrome-intellectual disability; is a Genetic syndrome or malformation associated with head and neck malformations

Associated genes (1):
- ZBTB7A (zinc finger and BTB domain containing 7A): disease-causing germline mutation(s), PMID:34515416
